Gene list: SC-10771 (SYK)
Species: Homo sapiens
Database: Harmonizome dataset NURSA Protein Complexes
Set type: protein complex
Association: protein-protein complex associations by identification of protein in complex recovered using IP-MS
Measurement: protein complex by immuno-precipitation followed by mass spectrometry

Genes (54):
PIK3CA, PDIA4, LMNA, C4A, GOLGA3, HNRNPU, TUBB, TUBA1C, NUCLEOLIN, DDX5, HSP90AB1, EEF1A1, ZNF185, HSPA8, RUVBL2, WTAP, STAT3, TOP2A, CCDC25, FLII, PBRM1, ZSWIM9, TUBB4B, RBM25, DKC1,
HSPA1A, HRNR, U2AF1, NPM1, TRIM21, NUMA1, MATR3, MKI67, RAB3GAP1, FLNA, DSP, KPRP, POLDIP3, HSPA6, TSC22D4, VCP, LRRFIP1, DCD, ACTL6A, HSPA5, RUVBL1, CDC5L, MAD1L1, TOP2B, SCYL2,
RFC3, PCBP2, RUFY1, FRYL
